Relations of Homo sapiens SF3B5 in curated interaction databases, through Pathway Commons

SF3B5 interacts with ACTC1 (BioGRID) [PMID 30890647]; AGMAT (BioGRID) [PMID 22939629]; API5 (BioGRID) [PMID 27684187]; ARHGAP31 (BioGRID) [PMID 32203420]; ARHGEF15 (BioGRID) [PMID 32203420]; ARMC7 (IntAct) [PMID 33509932]; ATG16L1 (BioGRID) [PMID 30196744]; ATXN7L2 (BioGRID) [PMID 35271311]; BUD13 (IntAct) [PMID 33509932]; CAMKK1 (IntAct/BioGRID) [PMID 32707033]; CCDC97 (IntAct/BioGRID) [PMID 26344197, 28514442, 33961781, 35271311]; CDC5L (IntAct) [PMID 33509932]; CHERP (HPRD) [PMID 12234937]; COPE (BioGRID) [PMID 26344197]; CRIPT (IntAct) [PMID 33509932]; CRNKL1 (IntAct) [PMID 33509932]; CSNK1A1 (IntAct/BioGRID) [PMID 32707033]; CWC15 (IntAct/BioGRID) [PMID 22939629, 33509932]; CWC22 (IntAct) [PMID 33509932]; CWC27 (IntAct) [PMID 33509932]; DDX42 (BioGRID/HPRD) [PMID 12234937, 35271311, 35831314]; DDX46 (BioGRID) [PMID 35831314]; DHX15 (IntAct/BioGRID/HPRD) [PMID 12234937, 29021621, 35831314]; DHX16 (IntAct) [PMID 33509932]; DNAJC8 (BioGRID/HPRD) [PMID 12234937, 35271311].
SF3B5 interacts with DPF2 (BioGRID) [PMID 28533407]; EFTUD2 (IntAct/BioGRID) [PMID 28515276, 33509932]; ESR1 (IntAct/BioGRID) [PMID 31527615]; FBXW7 (BioGRID) [PMID 33658012]; FGD1 (BioGRID) [PMID 32203420]; GATA4 (BioGRID) [PMID 35182466]; GPATCH11 (BioGRID) [PMID 35271311]; GPKOW (IntAct) [PMID 33509932]; H3C1 (BioGRID) [PMID 26527279]; H3C10 (BioGRID) [PMID 26527279]; H3C11 (BioGRID) [PMID 26527279]; H3C12 (BioGRID) [PMID 26527279]; H3C2 (BioGRID) [PMID 26527279]; H3C3 (BioGRID) [PMID 26527279]; H3C4 (BioGRID) [PMID 26527279]; H3C6 (BioGRID) [PMID 26527279]; H3C7 (BioGRID) [PMID 26527279]; H3C8 (BioGRID) [PMID 26527279]; H4C1 (BioGRID) [PMID 30804502]; H4C11 (BioGRID) [PMID 30804502]; H4C12 (BioGRID) [PMID 30804502]; H4C13 (BioGRID) [PMID 30804502]; H4C14 (BioGRID) [PMID 30804502]; H4C15 (BioGRID) [PMID 30804502]; H4C16 (BioGRID) [PMID 30804502].
SF3B5 interacts with H4C2 (BioGRID) [PMID 30804502]; H4C3 (BioGRID) [PMID 30804502]; H4C4 (BioGRID) [PMID 30804502]; H4C5 (BioGRID) [PMID 30804502]; H4C6 (BioGRID) [PMID 30804502]; H4C8 (BioGRID) [PMID 30804502]; H4C9 (BioGRID) [PMID 30804502]; HBS1L (HPRD) [PMID 12234937]; HMG20B (BioGRID) [PMID 35831314]; HNF4A (BIND) [PMID 14988562]; HSPD1 (BioGRID/HPRD) [PMID 12234937, 35831314]; IFITM3 (HPRD) [PMID 12234937]; ILF3 (BioGRID) [PMID 22939629]; IWS1 (IntAct/BioGRID) [PMID 26496610]; KAT2A (BioGRID) [PMID 35271311]; KAT2B (BioGRID) [PMID 35271311]; KDM4D (IntAct/BioGRID) [PMID 24981860]; LARP7 (BioGRID) [PMID 29845934]; LATS1 (BioGRID) [PMID 35941108]; LRRK2 (IntAct) [PMID 31046837]; MCF2L2 (IntAct/BioGRID) [PMID 32203420]; MEPCE (BioGRID) [PMID 29845934]; MIR21 (BioGRID) [PMID 28431233]; MIRLET7G (BioGRID) [PMID 28431233]; MKI67 (IntAct/BioGRID) [PMID 26949251].
SF3B5 interacts with MYC (BioGRID) [PMID 35013218]; MYCN (BioGRID) [PMID 35013218]; NEK4 (IntAct/BioGRID) [PMID 25798074]; NFX1 (BioGRID) [PMID 31059266]; NGEF (BioGRID) [PMID 32203420]; NIPSNAP2 (IntAct/BioGRID) [PMID 26496610]; NR2C2 (BioGRID) [PMID 30463901]; NRG1 (HPRD) [PMID 12234937]; OCRL (IntAct/BioGRID) [PMID 32203420]; ODF2 (IntAct) [PMID 35709258]; PHF5A (IntAct/BioGRID/HPRD) [PMID 12234937, 22939629, 24981860, 33509932, 33961781, 35831314]; PLEKHA4 (BioGRID) [PMID 31091453]; PLRG1 (IntAct) [PMID 33509932]; PPIL2 (IntAct) [PMID 33509932]; PPP1CC (BioGRID) [PMID 30344098]; PPP4C (BioGRID) [PMID 35271311]; PPP4R2 (IntAct/BioGRID) [PMID 28330616, 35271311]; PPP4R3A (BioGRID) [PMID 35271311]; PRPF8 (IntAct/BioGRID) [PMID 33509932, 35831314]; PSME3 (BioGRID) [PMID 26344197]; PTBP3 (IntAct) [PMID 22575643]; PUF60 (BioGRID) [PMID 35831314]; RAD18 (BioGRID) [PMID 31076518]; RAF1 (BioGRID) [PMID 36244648]; RBM17 (BioGRID/HPRD) [PMID 12234937, 35831314].
SF3B5 interacts with RBM39 (BioGRID) [PMID 35271311]; RBM48 (IntAct) [PMID 33509932]; RBMX2 (IntAct) [PMID 33509932]; RHOBTB1 (BioGRID) [PMID 31871319]; RIGI (BioGRID) [PMID 32513696]; RNF113A (IntAct) [PMID 33509932]; RPA3 (IntAct/BioGRID) [PMID 24981860]; RPS2 (BioGRID) [PMID 33961781]; RPSA (BioGRID) [PMID 33961781]; SCNM1 (IntAct) [PMID 33509932]; SF1 (IntAct) [PMID 26420826]; SF3A1 (BioGRID/HPRD) [PMID 12234937, 24981860, 35271311, 35831314]; SF3A2 (IntAct/BioGRID/HPRD) [PMID 12234937, 17332742, 24981860, 35271311, 35831314]; SF3A3 (BioGRID) [PMID 24981860, 35271311, 35831314]; SF3B1 (IntAct/BioGRID/HPRD) [PMID 12234937, 22939629, 24981860, 26344197, 28541300, 33509932 and 2 more]; SF3B2 (IntAct/BioGRID) [PMID 22939629, 26344197, 33509932, 35271311, 35831314]; SF3B3 (IntAct/BioGRID/HPRD) [PMID 12234937, 22939629, 24981860, 26344197, 27720643, 33509932 and 2 more]; SF3B4 (IntAct/BioGRID/HPRD) [PMID 12234937, 22939629, 33509932, 35271311, 35831314]; SF3B6 (IntAct/BioGRID/HPRD) [PMID 12234937, 22939629, 24981860, 26344197, 27720643, 33509932 and 2 more]; SGF29 (BioGRID) [PMID 20850016, 35271311]; SKIC8 (BioGRID) [PMID 35271311]; SLC16A11 (IntAct) [PMID 28666119]; SLC4A1AP (BioGRID) [PMID 35271311]; SMIM20 (BioGRID) [PMID 22939629]; SMNDC1 (BioGRID/HPRD) [PMID 12234937, 22939629, 35831314].
SF3B5 interacts with SNIP1 (IntAct/BioGRID) [PMID 30404004, 33509932]; SNRNP200 (IntAct) [PMID 33509932]; SNRNP40 (IntAct) [PMID 33509932]; SNRNP70 (BioGRID) [PMID 29802200]; SNRPA (BioGRID) [PMID 22939629]; SNRPA1 (IntAct/BioGRID/HPRD) [PMID 12234937, 22939629, 24981860, 26186194, 28514442, 33961781 and 2 more]; SNRPB (IntAct/BioGRID/HPRD) [PMID 12234937, 33509932, 33961781, 35271311, 35831314]; SNRPB2 (BioGRID/HPRD) [PMID 12234937, 33961781, 35271311, 35831314]; SNRPD1 (IntAct/BioGRID/HPRD) [PMID 12234937, 22939629, 33509932, 35271311, 35831314]; SNRPD2 (IntAct/BioGRID/HPRD) [PMID 12234937, 33509932, 35271311, 35831314]; SNRPD3 (IntAct/BioGRID/HPRD) [PMID 12234937, 33509932, 35831314]; SNRPE (IntAct/BioGRID/HPRD) [PMID 12234937, 28514442, 33509932, 33961781]; SNRPF (IntAct/BioGRID) [PMID 33509932, 33961781, 35271311]; SNRPG (IntAct/BioGRID/HPRD) [PMID 12234937, 33509932, 33961781]; SNRPN (IntAct/BioGRID) [PMID 28514442]; SNW1 (IntAct) [PMID 33509932]; SRPK3 (IntAct/BioGRID) [PMID 23602568]; SRRM1 (IntAct) [PMID 33509932]; SRRM2 (IntAct/BioGRID) [PMID 16159877, 33509932]; SRSF1 (BioGRID/HPRD) [PMID 12234937, 35831314]; STAMBPL1 (IntAct/BioGRID) [PMID 32296183]; STRN (BioGRID) [PMID 22939629]; SUPT20H (BioGRID) [PMID 35271311]; SUPT3H (BioGRID) [PMID 35271311]; SUPT7L (BioGRID) [PMID 35271311].
SF3B5 interacts with TADA1 (BioGRID) [PMID 26186194, 35271311]; TADA2B (BioGRID) [PMID 26186194, 35271311]; TADA3 (BioGRID) [PMID 35271311]; TAF12 (BioGRID) [PMID 35271311]; TAF5L (BioGRID) [PMID 35271311]; TAF6L (BioGRID) [PMID 35271311]; TAF9 (BioGRID) [PMID 35271311]; TAF9B (BioGRID) [PMID 35271311]; TIPARP (BioGRID) [PMID 35439318]; TOMM70 (IntAct) [PMID 36217030]; TOX4 (BioGRID) [PMID 22939629]; TRAP1 (HPRD) [PMID 12234937]; TRAPPC6A (IntAct/BioGRID) [PMID 32296183]; TRRAP (BioGRID) [PMID 35271311]; TTC33 (BioGRID) [PMID 24981860, 35271311]; U2AF2 (BioGRID) [PMID 27720643, 35831314]; U2SURP (BioGRID/HPRD) [PMID 12234937, 35831314]; UFL1 (BioGRID) [PMID 32807901]; USP37 (BioGRID) [PMID 26299517]; VAV1 (BioGRID) [PMID 32203420]; VRK1 (BioGRID) [PMID 22939629]; WWP2 (BioGRID) [PMID 31048545]; YBX1 (BioGRID) [PMID 35831314]; ZC3H18 (IntAct/BioGRID) [PMID 29298432]; ZRANB1 (BioGRID) [PMID 35944360].
SF3B5 is affected by zinc atom (IntAct) [PMID 11564863, 14681455, 15115762, 18206972, 18250150, 18936164 and 8 more].
SF3B5 is in a complex with ATXN7 (IntAct) [PMID 11564863, 14681455, 15115762, 18206972, 18250150, 18936164 and 8 more]; ATXN7L3 (IntAct) [PMID 11564863, 14681455, 15115762, 18206972, 18250150, 18936164 and 8 more]; BUD13 (IntAct) [PMID 14681455, 30765414, 31744343]; CHERP (CORUM) [PMID 12234937]; DDX42 (CORUM) [PMID 12234937]; DDX46 (IntAct/CORUM) [PMID 12234937, 14681455, 30765414, 31744343]; DHX15 (CORUM) [PMID 12234937, 15146077]; DNAJC8 (CORUM) [PMID 12234937]; ENY2 (IntAct) [PMID 11564863, 14681455, 15115762, 18206972, 18250150, 18936164 and 8 more]; HMG20B (CORUM) [PMID 12234937]; HSPD1 (CORUM) [PMID 12234937]; HTATSF1 (IntAct) [PMID 14681455, 30765414, 31744343]; KAT2A (IntAct) [PMID 11564863, 14681455, 15115762, 18206972, 18250150, 18936164 and 8 more]; KAT2B (IntAct) [PMID 11564863, 14681455, 15115762, 18206972, 18250150, 18936164 and 8 more]; PDCD7 (CORUM) [PMID 15146077]; PHF5A (IntAct/CORUM) [PMID 12234937, 14681455, 27720643, 30765414, 31744343, 32140746]; PRPF8 (CORUM) [PMID 15146077]; PUF60 (CORUM) [PMID 12234937]; RBM17 (CORUM) [PMID 12234937]; RBMX2 (IntAct) [PMID 14681455, 30765414, 31744343]; RNPC3 (CORUM) [PMID 15146077]; SF3A1 (IntAct/CORUM) [PMID 12234937, 14681455, 30765414, 31744343]; SF3A2 (IntAct/CORUM) [PMID 12234937, 14681455, 30765414, 31744343]; SF3A3 (IntAct/CORUM) [PMID 12234937, 14681455, 30765414, 31744343]; SF3B1 (IntAct/CORUM) [PMID 12234937, 14681455, 15146077, 27720643, 30765414, 31744343 and 1 more].
SF3B5 is in a complex with SF3B2 (IntAct/CORUM) [PMID 12234937, 14681455, 15146077, 27720643, 30765414, 31744343 and 1 more]; SF3B3 (IntAct/CORUM) [PMID 11564863, 12234937, 14681455, 15115762, 15146077, 18206972 and 13 more]; SF3B4 (IntAct/CORUM) [PMID 12234937, 14681455, 15146077, 27720643, 30765414, 31744343 and 1 more]; SF3B6 (IntAct/CORUM) [PMID 12234937, 14681455, 15146077, 27720643, 30765414, 31744343 and 1 more]; SGF29 (IntAct) [PMID 11564863, 14681455, 15115762, 18206972, 18250150, 18936164 and 8 more]; SMNDC1 (CORUM) [PMID 12234937]; SNIP1 (IntAct) [PMID 14681455, 30765414, 31744343]; SNRNP25 (CORUM) [PMID 15146077]; SNRNP35 (CORUM) [PMID 15146077]; SNRNP48 (CORUM) [PMID 15146077]; SNRPA1 (IntAct/CORUM) [PMID 12234937, 14681455, 30765414, 31744343]; SNRPB (IntAct/CORUM) [PMID 12234937, 14681455, 15146077, 30765414, 31744343]; SNRPB2 (IntAct/CORUM) [PMID 12234937, 14681455, 30765414, 31744343]; SNRPD1 (IntAct/CORUM) [PMID 12234937, 14681455, 15146077, 30765414, 31744343]; SNRPD2 (IntAct/CORUM) [PMID 12234937, 14681455, 15146077, 30765414, 31744343]; SNRPD3 (IntAct/CORUM) [PMID 12234937, 14681455, 15146077, 30765414, 31744343]; SNRPE (IntAct/CORUM) [PMID 12234937, 14681455, 15146077, 30765414, 31744343]; SNRPF (IntAct/CORUM) [PMID 12234937, 14681455, 15146077, 30765414, 31744343]; SNRPG (IntAct/CORUM) [PMID 12234937, 14681455, 15146077, 30765414, 31744343]; SRSF1 (CORUM) [PMID 12234937]; SUPT20H (IntAct) [PMID 11564863, 14681455, 15115762, 18206972, 18250150, 18936164 and 8 more]; SUPT3H (IntAct) [PMID 11564863, 14681455, 15115762, 18206972, 18250150, 18936164 and 8 more]; SUPT7L (IntAct) [PMID 11564863, 14681455, 15115762, 18206972, 18250150, 18936164 and 8 more]; TADA1 (IntAct) [PMID 11564863, 14681455, 15115762, 18206972, 18250150, 18936164 and 8 more]; TADA2B (IntAct) [PMID 11564863, 14681455, 15115762, 18206972, 18250150, 18936164 and 8 more].
SF3B5 is in a complex with TADA3 (IntAct) [PMID 11564863, 14681455, 15115762, 18206972, 18250150, 18936164 and 8 more]; TAF10 (IntAct) [PMID 11564863, 14681455, 15115762, 18206972, 18250150, 18936164 and 8 more]; TAF12 (IntAct) [PMID 11564863, 14681455, 15115762, 18206972, 18250150, 18936164 and 8 more]; TAF5L (IntAct) [PMID 11564863, 14681455, 15115762, 18206972, 18250150, 18936164 and 8 more]; TAF6L (IntAct) [PMID 11564863, 14681455, 15115762, 18206972, 18250150, 18936164 and 8 more]; TAF9 (IntAct) [PMID 11564863, 14681455, 15115762, 18206972, 18250150, 18936164 and 8 more]; TRAP1 (CORUM) [PMID 12234937]; TRRAP (IntAct) [PMID 11564863, 14681455, 15115762, 18206972, 18250150, 18936164 and 8 more]; U2AF1 (CORUM) [PMID 12234937]; U2AF2 (CORUM) [PMID 12234937]; U2SURP (CORUM) [PMID 12234937]; USP22 (IntAct) [PMID 11564863, 14681455, 15115762, 18206972, 18250150, 18936164 and 8 more]; YBX1 (CORUM) [PMID 15146077]; ZCRB1 (CORUM) [PMID 15146077]; ZMAT5 (CORUM) [PMID 15146077]; ZRSR2 (CORUM) [PMID 15146077].